Negative Regulation of Lipoprotein Particle Clearance (GO:0010985)
Homo sapiens, Enrichr library GO Biological Process 2026

Set type: genes annotated to a Gene Ontology biological process
Resource: http://www.geneontology.org/

Genes (9):
APOC1, APOC2, APOC3, ITGAV, ITGB3, KHSRP, LDLR, LRPAP1, PCSK9
